SEIZURES, SCOLIOSIS, AND MACROCEPHALY SYNDROME
Homo sapiens, Rat Genome Database disease ontology annotations

Identifier: DOID:9009204
Synonyms: seizures, scoliosis, and macrocephaly/microcephaly syndrome; SEIZURES-SCOLIOSIS-MACROCEPHALY SYNDROME; SSMS
Parent terms: is a scoliosis; is a epilepsy; is a syndrome; is a congenital disorder of glycosylation; is a Macrocephaly
Evidence codes: IAGP association of genotype and phenotype

Genes annotated directly (1):
- EXT2 (exostosin glycosyltransferase 2): IAGP from OMIM; IAGP from ClinVar PMID:10679937; IAGP from ClinVar PMID:12490068; 2 more
